Organism: Homo sapiens
Source: Harmonizome dataset Tabula Sapiens Gene-Cell Associations
Set type: cell type
Association: gene-cell type associations by differential expression of gene across cell types
Measurement: gene expression by RNA-seq

Genes (100):
- TPSAB1 (tryptase alpha/beta 1)
- TTN (titin)
- PRPS2 (phosphoribosyl pyrophosphate synthetase 2)
- POPDC2 (popeye domain cAMP effector 2)
- HACD1 (3-hydroxyacyl-CoA dehydratase 1)
- NAPSA (napsin A aspartic peptidase)
- CSTB (cystatin B)
- MYL4 (myosin light chain 4)
- ERP27 (endoplasmic reticulum protein 27)
- LAPTM4B (lysosomal protein transmembrane 4 beta)
- CRYZ (crystallin zeta)
- GSTM3 (glutathione S-transferase mu 3)
- ACP5 (acid phosphatase 5, tartrate resistant)
- MLLT11 (MLLT11 transcription factor 7 cofactor)
- AKR1B1 (aldo-keto reductase family 1 member B)
- EMC10 (ER membrane protein complex subunit 10)
- KLHL31 (kelch like family member 31)
- ALDH1B1 (aldehyde dehydrogenase 1 family member B1)
- BHMT2 (betaine--homocysteine S-methyltransferase 2)
- SLC3A1 (solute carrier family 3 member 1)
- SFTPC (surfactant protein C)
- GCHFR (GTP cyclohydrolase I feedback regulator)
- PPP1R12B (protein phosphatase 1 regulatory subunit 12B)
- ISYNA1 (inositol-3-phosphate synthase 1)
- FADS2 (fatty acid desaturase 2)
- FDX1 (ferredoxin 1)
- CALCB (calcitonin related polypeptide beta)
- TMOD1 (tropomodulin 1)
- KCNH2 (potassium voltage-gated channel subfamily H member 2)
- SOX12 (SRY-box transcription factor 12)
- HPGDS (hematopoietic prostaglandin D synthase)
- MDH1 (malate dehydrogenase 1)
- DACT3 (dishevelled binding antagonist of beta catenin 3)
- SC5D (sterol-C5-desaturase)
- TET1 (tet methylcytosine dioxygenase 1)
- MYH11 (myosin heavy chain 11)
- PDLIM5 (PDZ and LIM domain 5)
- SHMT1 (serine hydroxymethyltransferase 1)
- BDH2 (3-hydroxybutyrate dehydrogenase 2)
- KIT (KIT proto-oncogene, receptor tyrosine kinase)
- MAOB (monoamine oxidase B)
- TESC (tescalcin)
- CCDC28B (coiled-coil domain containing 28B)
- FTL (ferritin light chain)
- TRIM24 (tripartite motif containing 24)
- SUCLG1 (succinate-CoA ligase GDP/ADP-forming subunit alpha)
- LACTB2 (lactamase beta 2)
- SLC18A2 (solute carrier family 18 member A2)
- TPMT (thiopurine S-methyltransferase)
- QDPR (quinoid dihydropteridine reductase)
- CADPS (calcium dependent secretion activator)
- IFI6 (interferon alpha inducible protein 6)
- XRCC4 (X-ray repair cross complementing 4)
- GAMT (guanidinoacetate N-methyltransferase)
- ADPRHL1 (ADP-ribosylhydrolase like 1)
- ANXA4 (annexin A4)
- USP28 (ubiquitin specific peptidase 28)
- CHCHD10 (coiled-coil-helix-coiled-coil-helix domain containing 10)
- CFL2 (cofilin 2)
- PLCL1 (phospholipase C like 1 (inactive))
- CDK15 (cyclin dependent kinase 15)
- PEPD (peptidase D)
- CISD1 (CDGSH iron sulfur domain 1)
- ANKRD36C (ankyrin repeat domain 36C)
- FAHD1 (FAH domain containing oxaloacetate decarboxylase 1)
- MSRA (methionine sulfoxide reductase A)
- MTFR1L (mitochondrial fission regulator 1 like)
- HIGD1A (HIG1 hypoxia inducible domain family member 1A)
- LDHB (lactate dehydrogenase B)
- P3H4 (prolyl 3-hydroxylase family member 4 (inactive))
- CTSD (cathepsin D)
- PDHA1 (pyruvate dehydrogenase E1 subunit alpha 1)
- CLU (clusterin)
- EXTL3 (exostosin like glycosyltransferase 3)
- NME4 (NME/NM23 nucleoside diphosphate kinase 4)
- MSMO1 (methylsterol monooxygenase 1)
- ACVR2B (activin A receptor type 2B)
- GRHPR (glyoxylate and hydroxypyruvate reductase)
- ACOT7 (acyl-CoA thioesterase 7)
- BZW2 (basic leucine zipper and W2 domains 2)
- PHPT1 (phosphohistidine phosphatase 1)
- KIAA1191 (KIAA1191)
- ECHS1 (enoyl-CoA hydratase, short chain 1)
- IL33R (interleukin 33 receptor)
- SPON2 (spondin 2)
- ALDH6A1 (aldehyde dehydrogenase 6 family member A1)
- ACAA2 (acetyl-CoA acyltransferase 2)
- GNG5 (G protein subunit gamma 5)
- AGL (amylo-alpha-1,6-glucosidase and 4-alpha-glucanotransferase)
- PRDX2 (peroxiredoxin 2)
- SH3YL1 (SH3 and SYLF domain containing 1)
- RHOBTB3 (Rho related BTB domain containing 3)
- AMHR2 (anti-Mullerian hormone receptor type 2)
- ISOC1 (isochorismatase domain containing 1)
- CTSS (cathepsin S)
- SERPINH1 (serpin family H member 1)
- STARD4 (StAR related lipid transfer domain containing 4)
- TMED3 (transmembrane p24 trafficking protein 3)
- ANGPT2 (angiopoietin 2)
- COX7B (cytochrome c oxidase subunit 7B)

Gene list: Prostate-mast cell
mast cell from prostate associated with CL_0000097 (Tabula Sapiens)
